TNFAIP1 (Homo sapiens): relations recorded in MSigDB transcription factor motif sets

TNFAIP1 has its expression controlled by ATF2; ATF3; CREB1; E4F1; HSF1; JUN; LEF1; MYOG; NFE2L1; TCF3.